Gene set: Increased Mesenteric Fat Pad Weight MP:0009298
Species: Mus musculus
Database: Enrichr library MGI Mammalian Phenotype Level 4 2024
Set type: genes associated with a phenotype
Resource: http://www.informatics.jax.org/

Genes (9):
- Retnlb (resistin like beta)
- Lepr (leptin receptor)
- Il1r1 (interleukin 1 receptor, type I)
- Iah1 (isoamyl acetate-hydrolyzing esterase 1 homolog)
- Gpr61 (G protein-coupled receptor 61)
- Npffr2 (neuropeptide FF receptor 2)
- Slc30a5 (solute carrier family 30 (zinc transporter), member 5)
- Gdf15 (growth differentiation factor 15)
- Csf2 (colony stimulating factor 2 (granulocyte-macrophage))
